Organism: Homo sapiens
Source: DSigDB
Evidence: ChEMBL activity

Targets (2):
- NPFFR2 (neuropeptide FF receptor 2)
- NPFFR1 (neuropeptide FF receptor 1)

Compound: Kisspeptin-10
